Organism: Bos taurus
Source: Gene Ontology annotations
Aspect: biological process
Evidence codes: IBA biological aspect of ancestor; IEA electronic annotation; ISS sequence or structural similarity

Genes annotated directly (7):
- KRT9 (keratin 9): involved in, IBA; IEA
- MTM1 (myotubularin 1): involved in, ISS
- KRT8 (keratin 8): involved in, ISS
- BFSP1 (beaded filament structural protein 1): involved in, ISS
- NEFL (neurofilament light chain): involved in, ISS; IEA
- GFAP (glial fibrillary acidic protein): involved in, ISS; IBA
- TCHH (trichohyalin): involved in, IEA; IBA

Genes annotated directly: involved in, IBA (42):
AGFG1 AGFG2 INA KRT1 KRT10 KRT12 KRT13 KRT14 KRT17 KRT19 KRT2 KRT23 KRT24 KRT25 KRT26 KRT27 KRT28 KRT3 KRT35 KRT36 KRT37 KRT39 KRT40 KRT42 KRT5
KRT7 KRT72 KRT73 KRT74 KRT75 KRT77 KRT78 KRT79 KRT80 KRT81 KRT83 KRT84 KRT86 LOC100336907 LOC507184 LOC787600 PRPH

Genes annotated directly: involved in, IEA (4):
KLHL24, DSP, KRT18, EPPK1

Genes annotated directly: involved in, ISS; IBA; IEA (5):
KRT71 DES KRT20 VIM BFSP2

Further genes annotated to more specific terms (3):
BBLN NEFH NEFM

GO term: intermediate filament organization
Control of the spatial distribution of intermediate filaments; includes organizing filaments into meshworks, bundles, or other structures, as by cross-linking.
Identifier: GO:0045109
Synonyms: intermediate filament organisation
Parent terms: is a intermediate filament cytoskeleton organization; is a supramolecular fiber organization
Child terms with annotated genes: intermediate filament bundle assembly (6)
